positive regulation of miRNA metabolic process
Homo sapiens, Harmonizome dataset GO Biological Process Annotations 2025

Any process that activates or increases the frequency, rate or extent of miRNA metabolic process. (Gene Ontology, GO_2000630)

Link: http://amigo.geneontology.org/amigo/term/GO:2000630
Set type: biological process
Association: gene-biological process associations from curated gene annotations
Measurement: association by literature curation

Genes (54):
- AGXT (alanine--glyoxylate aminotransferase)
- APLN (apelin)
- AREG (amphiregulin)
- ATOH8 (atonal bHLH transcription factor 8)
- EGFR (epidermal growth factor receptor)
- EGR1 (early growth response 1)
- ETS1 (ETS proto-oncogene 1, transcription factor)
- FGF13 (fibroblast growth factor 13)
- FOS (Fos proto-oncogene, AP-1 transcription factor subunit)
- FOSL1 (FOS like 1, AP-1 transcription factor subunit)
- FOXA1 (forkhead box A1)
- FOXO3 (forkhead box O3)
- GATA2 (GATA binding protein 2)
- GATA3 (GATA binding protein 3)
- GNL3 (G protein nucleolar 3)
- HIF1A (hypoxia inducible factor 1 subunit alpha)
- HRAS (HRas proto-oncogene, GTPase)
- IL10 (interleukin 10)
- IL6 (interleukin 6)
- JUN (Jun proto-oncogene, AP-1 transcription factor subunit)
- KLF4 (KLF transcription factor 4)
- LIN28B (lin-28 RNA binding posttranscriptional regulator B)
- MRTFA (myocardin related transcription factor A)
- MRTFB (myocardin related transcription factor B)
- MYB (MYB proto-oncogene, transcription factor)
- MYC (MYC proto-oncogene, bHLH transcription factor)
- MYCN (MYCN proto-oncogene, bHLH transcription factor)
- NFKB1 (nuclear factor kappa B subunit 1)
- NGFR (nerve growth factor receptor)
- NOTCH2 (notch receptor 2)
- NOTCH3 (notch receptor 3)
- NR3C1 (nuclear receptor subfamily 3 group C member 1)
- PAX6 (paired box 6)
- PDGFB (platelet derived growth factor subunit B)
- PNPT1 (polyribonucleotide nucleotidyltransferase 1)
- POU2F1 (POU class 2 homeobox 1)
- PPARG (peroxisome proliferator activated receptor gamma)
- PRL (prolactin)
- RELA (RELA proto-oncogene, NF-kB subunit)
- SMAD3 (SMAD family member 3)
- SMARCA4 (SWI/SNF related BAF chromatin remodeling complex subunit ATPase 4)
- SPI1 (Spi-1 proto-oncogene)
- SREBF1 (sterol regulatory element binding transcription factor 1)
- SRF (serum response factor)
- STAT3 (signal transducer and activator of transcription 3)
- TEAD1 (TEA domain transcription factor 1)
- TERT (telomerase reverse transcriptase)
- TGFB1 (transforming growth factor beta 1)
- TGFB2 (transforming growth factor beta 2)
- TNF (tumor necrosis factor)
- TP53 (tumor protein p53)
- WT1 (WT1 transcription factor)
- ZC3H12A (zinc finger CCCH-type containing 12A)
- ZSWIM8 (zinc finger SWIM-type containing 8)
